Organism: Caenorhabditis elegans
Source: WormBase anatomy annotations

Genes expressed here (24):
- acr-15 (Acetylcholine receptor subunit alpha-type acr-15): uncertain, WBPaper00028761
- ceh-24 (Homeobox protein ceh-24): WBPaper00003015; WBPaper00050847; WBPaper00060123; 1 more | enriched, WBPaper00061340
- ceh-44 (Homeobox protein cut-like ceh-44): WBPaper00060123 | enriched, WBPaper00061340
- ceh-89 (Homeodomain-only protein): WBPaper00060123 | enriched, WBPaper00061340
- cho-1 (High-affinity choline transporter 1): WBPaper00049020; WBPaper00060815
- dma-1 (LRRCT domain-containing protein): uncertain, WBPaper00040470
- efn-2 (Ephrin RBD domain-containing protein): WBPaper00044067 | enriched, WBPaper00061340
- exc-7 (RRM domain-containing protein): WBPaper00058767
- fax-1 (Nuclear hormone receptor family member fax-1): uncertain, WBPaper00026828
- flp-12 (FMRF-Like Peptide): WBPaper00024197; WBPaper00048472; WBPaper00060815
- hecw-1 (E3 ubiquitin-protein ligase hecw-1): partial, WBPaper00044287
- lim-4 (LIM/homeobox protein lim-4): WBPaper00048472; WBPaper00049020; WBPaper00060123; 1 more | enriched, WBPaper00061340
- lin-41 (Protein lin-41): WBPaper00061922
- nlp-49 (Neuropeptide-Like Protein): WBPaper00055247
- odr-2 (Homolog of Odr-2 (Two);Protein quiver;Protein sleepless): WBPaper00004498
- sox-3 (Transcription factor sox-3): WBPaper00047042 | enriched, WBPaper00061340
- unc-17 (Vesicular acetylcholine transporter unc-17): WBPaper00049020
- unc-29 (Acetylcholine receptor subunit beta-type unc-29): uncertain, WBPaper00042229
- unc-42 (Homeobox protein unc-42): WBPaper00003555; WBPaper00049020 | enriched, WBPaper00061340
- unc-7 (Innexin;Innexin unc-7): WBPaper00034741
- unc-8 (Degenerin unc-8): WBPaper00060815 | enriched, WBPaper00061340
- unc-9 (Innexin;Innexin unc-9): WBPaper00034741
- vab-8 (Kinesin-like protein vab-8): WBPaper00003058
- zfh-2 (Zinc Finger and Homeobox;Zinc finger homeobox protein 4;Zinc finger protein): WBPaper00060123 | enriched, WBPaper00061340

Genes expressed here: WBPaper00060123 (14):
- ceh-58 (Homeobox domain-containing protein)
- ceh-100 (Homeobox domain-containing protein)
- ceh-39 (Homeobox protein ceh-39)
- cog-1 (Homeobox domain-containing protein)
- ceh-41 (Homeobox domain-containing protein)
- ceh-18 (Homeobox protein ceh-18;POU domain protein)
- vab-3 (Paired box protein 6 homolog)
- ceh-82 (Homeobox domain-containing protein)
- ceh-38 (Homeobox protein ceh-38;One cut domain family member)
- ceh-30 (Homeobox protein ceh-30)
- ceh-21 (Homeobox protein ceh-21)
- ceh-74 (Homeobox domain-containing protein)
- ceh-48 (One cut domain family member)
- ceh-88 (Homeobox domain-containing protein)

Genes expressed here: WBPaper00060815 (4):
- glr-4 (GLutamate Receptor family (AMPA))
- ser-2 (G-protein coupled receptors family 1 profile domain-containing protein;Tyramine receptor Ser-2)
- acr-2 (Acetylcholine receptor subunit beta-type acr-2)
- lad-2 (Ig-like domain-containing protein;Neuroglian)

Genes expressed here: enriched, WBPaper00061340 (291):
ncs-2, ZC443.3, C05E11.3, srsx-16, C16D9.6, taf-7.2, F17C8.3, hot-8, nlp-56, tsp-14, math-15, twk-30, bris-1, C36B1.11, R02D5.1, Y73F8A.5, agr-1, K09F5.6, sul-1, pbo-4, nlp-9, ccdc-149, C54F6.5, ZC443.4, hinf-1,
lfi-1, F56F10.2, C09F5.3, C11D2.3, nssp-60, rga-9, zag-1, Y6G8.16, F26F12.3, pes-23, srx-80, gpb-1, tsp-20, nlp-64, col-108, ceh-9, fbxb-119, npr-22, R04E5.7, lin-2, ZK177.1, uev-1, ZK742.6, gbb-1, acly-2,
W01B6.3, F28E10.1, his-37, fem-1, cdh-9, sulp-2, cpna-5, lron-5, jkk-1, F54E4.3, hmg-11, ptp-3, C03A3.1, tppp-1, Y110A2AL.4, far-1, F46B6.2, hmr-1, Y34D9A.8, T13C5.6, C13F10.1, nssp-30, Y87G2A.25, F29B9.12, F29A7.4,
K08D8.6, unc-3, chil-20, C10A4.3, igcm-4, rpy-1, unc-76, unc-24, nlf-1, arrd-4, W03D8.9, inx-1, B0228.1, C15C8.5, rig-6, unc-115, nssp-40, sra-17, ser-6, Y54E10BL.3, K08C9.5, C31H1.1, bkip-1, Y32H12A.6, Y53F4B.43,
iglr-1, Y51F10.4, hsp-70, F52B10.3, ZK287.1, Y48E1C.2, cank-26, F55C10.5, F33E2.10, nlp-57, sad-1, K12H6.4, M195.2, C42D4.18, unc-53, C11H1.7, casy-1, M176.5, fkb-8, T04F8.9, mab-20, F21D5.9, cdh-4, F47B10.8, hda-11,
nhr-190, his-41, F48E3.6, K12H6.9, jnk-1, sbt-1, Y73B6BL.270, cdh-1, his-35, gpa-9, F10E7.9, pod-1, R07A4.2, tsp-7, nca-2, oxy-5, C56G2.4, spig-12, H11E01.3, hil-7, syd-1, unc-1, F38B6.6, ZC487.1, R12B2.8,
unc-130, hst-3.2, tag-180, T05B11.7, ZK265.7, F18E3.11, eva-1, nmtn-1, irld-24, T27A10.2, B0286.1, apt-9, C17H12.3, C04E7.3, mab-21, jip-1, F45E1.1, F13E9.11, F21D9.11, F38B6.3, Y106G6G.4, K07C11.7, calf-1, T28D9.1, sol-2,
Y71F9B.13, fbxb-77, T23F2.3, Y67A10A.7, B0361.11, lntl-1, cest-19, unc-58, Y82E9BL.2, nlr-1, aptf-2, fbxa-167, wrk-1, vtip-1, bug-1, T10B5.4, Y32H12A.8, Y51H4A.1, iglr-3, snt-4, zig-9, egl-46, mfsd-6, trpp-9, B0250.18,
kvs-2, hlh-13, vhp-1, cmd-1, ZK6.8, rmd-6, T08G11.3, Y32H12A.7, flp-5, magu-3, eat-16, unc-69, cfz-2, lgc-47, Y17G9B.2, C27B7.9, aqp-7, F47D12.3, glr-5, cpd-2, ric-19, fkh-2, lipl-4, ZK1010.10, str-81,
F39B2.3, T25F10.3, ctbp-1, fbxb-63, syg-2, sto-2, sdn-1, cutl-26, C05D10.4, pmp-3, tbc-7, lim-9, fut-4, lrch-1, gpr-158, slc-17.1, fmi-1, Y64G10A.7, F10C2.3, irld-47, tiam-1, Y57G11C.22, F44F4.15, F58H1.5, lgc-52,
clc-25, lelo-3, gpc-2, C29H12.6, sng-1, rab-19, gap-2, nrx-1, oig-5, F23A7.1, rsf-1, nssp-23, syg-1, C17H12.12, msh-5, W05H12.1, F36H1.11, frm-3, blos-8, sra-11, rilp-1, cls-3, C31H5.5, acr-14, acc-1,
dsh-1, glr-1, ben-1, nssp-52, rig-5, F16B3.3, W04A8.4, T16A9.5, H43I07.4, F15G9.1, max-1, marc-5, T19C3.3, cest-3, acy-1, hum-5

Structure: SMBVR
Ring motor neuron/interneuron, has a posteriorly direct ed process that runs sublaterally
Identifier: WBbt:0004973
Parent terms: is a SMB; is a head neuron; is a embryonic cell; part of ventral ganglion (ant)
